Organism: Arabidopsis thaliana
Source: Gene Ontology annotations
Aspect: biological process
Evidence codes: IMP mutant phenotype

Genes annotated directly (5):
- ATH1 (homeobox protein ATH1): acts upstream of or within, IMP PMID:11986761
- bHLH093 (beta HLH protein 93): acts upstream of or within, IMP PMID:26758694
- DDF1 (Integrase-type DNA-binding superfamily protein): acts upstream of or within, IMP PMID:14871311
- ddf2 (Integrase-type DNA-binding superfamily protein): acts upstream of or within, IMP PMID:14871311
- HB25 (homeobox protein 25): acts upstream of or within, IMP PMID:24335333

Further genes annotated to more specific terms (5):
DAG2 FUS3 MYB62 Tudor1 Tudor2

GO term: regulation of gibberellin biosynthetic process
Any process that modulates the frequency, rate or extent of the chemical reactions and pathways resulting in the formation of gibberellins.
Identifier: GO:0010371
Parent terms: is a regulation of ketone metabolic process; is a regulation of isoprenoid metabolic process; is a regulation of secondary metabolic process; is a regulation of lipid biosynthetic process; is a regulation of small molecule metabolic process
Regulates: regulates gibberellin biosynthetic process
Child terms with annotated genes: positive regulation of gibberellin biosynthetic process (3); negative regulation of gibberellin biosynthetic process (2)
